Disease: dacryocystitis
Species: Homo sapiens
Database: Rat Genome Database disease ontology annotations
Description: An acute inflammation of lacrimal passage that is characterized by inflammation of the lacrimal sac, has symptom conjunctivitis and has symptom purulent discharge.
Identifier: DOID:9938
Synonyms: dacryocystitides
Parent terms: is a lacrimal apparatus disease; is a acute inflammation of lacrimal passage
Evidence codes: IAGP association of genotype and phenotype; IDA direct assay; ISO sequence orthology

Genes annotated directly (3):
- ATP6AP1 (ATPase H+ transporting accessory protein 1): IAGP from ClinVar
- CCL20 (C-C motif chemokine ligand 20): ISO PMID:23116218
- IL1RN (interleukin 1 receptor antagonist): treatment, IDA PMID:24068863
